Organism: Homo sapiens
Source: Harmonizome dataset GeneSigDB Published Gene Signatures
Set type: PubMedID
Association: gene-PubMedID associations by PubMedID of publication reporting gene signature
Measurement: association by data aggregation

Genes (310):
ABCB10, ABCC3, ABCD4, ABL2, ACTR6, ADAM17, ADAMDEC1, ADD2, ADGRE2, AIMP1, ALCAM, ANKMY2, ANKRD18B, ANLN, APP, AQP1, ARFGEF3, ARG1, ARL1, ARL6IP5, ASB1, ASPM, ATG2A, ATP5F1C, AURKB,
BAG5, BGLAP, BIRC5, BLOC1S6, BMP8B, BRD3OS, BTN2A1, C12orf76, C19orf12, C1orf226, C1QTNF3, C21orf91, C5orf15, CAMP, CARD9, CASD1, CCDC43, CCDC85A, CCDC88A, CCDC97, CCNA1, CCNA2, CCNB2, CCNE1, CCNE2,
CCNF, CD276, CDC27, CDC42BPA, CDCA5, CDIN1, CDK1, CDKN2C, CDKN3, CDT1, CEACAM6, CECR9, CENPE, CENPM, CENPW, CHRNG, CHST1, CIITA, CIT, CKS2, CLDN18, CMTM3, CNBP, CNIH2, COL18A1,
COQ8A, COX16, CR1L, CRISP3, CSNK1A1, CTDSPL, CTSO, CYP2R1, CYSLTR1, DAPK2, DCHS2, DDX11, DENR, DHFR, DLGAP5, DMAP1, DNAJA4, DNAJB12, DNAJC1, DNAJC14, DORIP1, DRAM1, DRAM2, DTWD1, DUT,
E2F2, E2F7, E2F8, EEF2KMT, ELOVL5, EMC1, EP400, EPG5, ESCO2, ESPL1, EXD2, EXT2, FABP7, FANCA, FBXO32, FBXO43, FBXO5, FBXO9, FEZ2, GATAD2B, GDF3, GGTA1P, GHRHR, GHRL, GLP1R,
GLUD1, GNPDA2, GPLD1, GPR132, GTPBP10, H1-0, HACD2, HACL1, HEMGN, HERC6, HJURP, HMGN4, HOXA3, HPS1, HS6ST1, HSBP1, HSH2D, HTR7, IFNAR2, IGSF10, IKBIP, INSIG1, IQCK, IQGAP3, IRGM,
ISG20L2, ITPR1, ITPRIPL2, JADE2, JKAMP, KATNAL2, KCTD1, KDM2B, KIF18B, KIF23, KIF2C, KIF4A, KRABD4, KRT35, LCN2, LEO1, LGALS8, LIG1, LPXN, LRPAP1, LRRC47, LRRN2, LTF, MAGT1, MAK16,
MAP3K1, MAP4, MARK4, MBOAT2, MFAP3, MFSD6, MICAL2, MIR1306, MITF, MKI67, MMAA, MPIG6B, MPZL1, MR1, MRFAP1, MSANTD4, MTERF4, MTMR9, MXD3, MYBL2, NBR2, NCAPH2, NCBP2, NEK2, NFE2L3,
NIFK, NPC1L1, NT5C2, NUS1, NUSAP1, OCIAD1, OGG1, ORC1, OXSM, PACC1, PAPSS1, PCLAF, PHF13, PJA1, PKNOX1, PLK4, PNPLA4, POLE, PPP1R26, PRC1, PRICKLE1, PRMT2IP, PSEN1, PSMA1, PTRH2,
PTTG1, PTTG1IP, PTTG3P, PUS7L, PWP1, PWWP2B, QPCT, RAB1A, RABGGTB, RABL6, RANBP17, RASGRP3, RCHY1, RECQL4, RHOQ, RNF216, RPL7L1, RPP38, RRM2, RTL6, RTP1, SACK1D, SCRN1, SCYL3, SEMA6A,
SERHL2, SGPL1, SHCBP1, SLAIN1, SLC25A29, SLC39A6, SLC44A2, SLC45A3, SLFN12, SMARCA2, SNX22, SPAG11B, SPON2, SPTLC3, SSBP2, STAP1, STOM, SUV39H2, TEDC2, TEX30, TFDP1, TFPT, TIMP2, TK1, TLE3,
TMED1, TMEM106C, TMEM185A, TMEM43, TMEM50A, TMEM65, TMSB15B, TNFSF10, TPM2, TRAPPC2, TRIM68, TRMT10C, TRMU, TROAP, TSC22D4, TSHZ1, TTK, TTPAL, TYMS, TYMSOS, UBE2R2, UBE3A, UBTD2, USP40, UTP25,
WDR89, YPEL3, ZKSCAN3, ZKSCAN4, ZMIZ1, ZMYND8, ZNF202, ZNF367, ZNF625, ZSCAN21

Gene list: 20203266-TableS1a
Study: PMID:20203266
Link: http://genesigdb.org/genesigdb/signaturedetail.jsp?signatureId=20203266-TableS1a
